# Broad femoral neck

Organism: Homo sapiens
Source: DisGeNET, all sources
Class: Finding

Score 0.1 to 0.3 (7):
ACVR1, COMP, MATN3, UFSP2, RAB33B, SLC39A13, CANT1

UMLS: C1849016
